Transcription factor: ZBTB26 (zinc finger and BTB domain containing 26)
Species: Homo sapiens
Database: ChEA3 tissue library, adipose
Content: genes co-expressed with the factor in samples of this tissue

Co-expressed genes (300):
CGGBP1, SNRNP48, METTL14, TRMT13, TTC33, FAR1, MORF4L1, ZRANB2, ZBTB33, MFSD8, GABPA, SACM1L, FBXL3, FBXO3, C11orf58, TIA1, CPSF6, SEPSECS, PCNP, ZMYND11, DHX40, UFL1, PLEKHF2, CASD1, ZDHHC17,
RCBTB1, TM9SF3, PCMTD2, UBXN4, ANKRD49, HSF2, SF3B1, ZBTB1, RFXAP, IKZF5, RYK, ZBTB6, ZC3H7A, GPBP1, MAP3K7, TSN, RAB14, ZNF449, RNF146, FAM8A1, NUDT21, TTC14, LRRCC1, HNRNPH2, OTUD6B,
CEP57, CEP120, SMARCE1, ATG4C, BMI1, IQCB1, TTC32, PAFAH1B1, OXR1, SLC25A36, RNF170, LIG4, FPGT, SPIN1, SMNDC1, THAP12, PHF10, TMEM167B, ETAA1, POLR2M, SEPTIN7, ANKRA2, TMEM168, USP1, SRSF10,
NUP54, PRP4K, CCDC39, ZBED8, CCNT2, LEPROT, ZCCHC10, CMPK1, TMX3, CREBZF, ZNF10, LRRC40, OSBPL9, VAMP4, SRSF11, UPF3B, SAXO6, TAF7, TRMT1L, ZNF24, CTSO, RIOK3, SKAP2, NUDT12, CEPT1,
PRKAR1A, ZNF501, EXOC5, PDIK1L, ANAPC4, RNF139, PRKAA1, CPNE3, BBS10, PTGES3, HMGN4, CMTR2, ACTR6, TOMM20, BRCC3, HMGB1, ELMOD2, SLC35B3, DDX1, USP12, NXT2, FCHO2, JRKL, MTF2, CHMP2B,
AC069282.6, UBL3, ZDHHC6, DORIP1, ATF2, KRCC1, TLCD4-RWDD3, SLU7, MAGOH2P, AP3M2, SPIN3, ZNF540, SAP30L, SEPTIN10, SRP9, ZFAND1, CGRRF1, PCMTD1, HBP1, CALM2, TRAPPC6B, ABRAXAS2, MEAF6, LAMTOR3, LUC7L2,
USPL1, SEPTIN2, TAF9B, PJA2, CAPZA2, NCBP2, SLC35A1, TDP2, VCPKMT, RP11-835E18.4, PSMC6, METTL18, HSDL1, LRRC39, TSNAX, DCUN1D4, MAPK8, AFTPH, ZBTB14, TTF1, DYNC1LI2, GORAB, FHIP2A, ABCA11P, DYNC1I2,
RP11-724O16.1, BNIP2, LANCL1, ARGLU1, SERINC1, ZNF84, RP11-258C19.4, SSB, TSLIG2, METTL4, BIRC2, MBIP, CD46, RAP1B, MIS12, CRBN, FYRD1, RBM26, MED7, ZSCAN9, LBR, FYTTD1, CEP44, EMC2, IMPG1,
ORMDL1, CLDND1, RAD21, ZNF770, YWHAZ, PAPOLA, SYPL1, NR2C1, SRSF8, UBR7, DCAF17, ING3, IMPACT, OSTCP1, EXOSC9, SREK1IP1, FMO4, MSL3, PPP1CC, PRKACB, ARL1, CBR4, CNOT8, MARCHF7, BDH2,
ZNF300, ALKBH8, RPL22, HNRNPH1, ZNF230, SCML1, UBA5, MATR3, ABI1, RP11-266L9.6, CCDC112, PPP1CB, ACTR2, CREBL2, TBC1D15, ARHGAP19, CLIP4, TSLIG3B, PRPF40A, DYNLT3, CCNG2, PLSCR4, THOC1, LMBRD1, SUZ12,
CCDC82, ZNF25, TUBE1, SLC25A40, COIL, PAXBP1, ARL15, FANCL, RNF138, POLR3F, RAD17, VPS26A, RBM18, RAB33B, XPO1, MBTD1, PPWD1, ZNF326, NEK7, NAPEPLD, PDCD6IP, CHURC1, KRR1, C21orf140, OGT,
WDR48, ZNF354C, LZTFL1, C6orf62, DPP8, MARCHF5, PPP3R1, ARL14EP, NUP160, DNAJB14, MYNN, MAPRE1, RABL3, BTF3, RNFT1, HP1BP3, CROT, CCDC121, CUL2, SEC63, HPF1, PRPF39, OCIAD1, STX12, KLHL20
